Organism: Mus musculus
Source: TFLink, small- and large-scale evidence (part 4 of 5)

Targets, continued:
Palm, Palm3, Palmd, Pals1, Pals2, Pam, Pam16, Pamr1, Pan2, Pan3, Pank1, Pank2, Pank3, Pank4, Panx1, Panx2, Panx3, Paox, Papln, Papola, Papolb, Papolg, Pappa, Pappa2, Papss1,
Papss2, Paqr3, Paqr4, Paqr5, Paqr6, Paqr7, Paqr8, Paqr9, Pard3, Pard3b, Pard6a, Pard6b, Pard6g, Parg, Park7, Parl, Parm1, Parn, Parp10, Parp11, Parp12, Parp14, Parp2, Parp3, Parp4,
Parp6, Parp8, Parp9, Parpbp, Pars2, Parva, Parvb, Parvg, Pasd1, Pask, Pate11, Pate2, Pate8, Patj, Patl1, Patl2, Patz1, Pawr, Pax1, Pax2, Pax3, Pax4, Pax5, Pax6, Pax7,
Pax8, Pax9, Paxbp1, Paxip1, Paxx, Pbdc1, Pbk, Pbld1, Pbld2, Pbp2, Pbrm1, Pbx1, Pbx2, Pbx3, Pbx4, Pcbd1, Pcbd2, Pcbp1, Pcbp2, Pcbp3, Pcbp4, Pcca, Pccb, Pcdh1, Pcdh10,
Pcdh11x, Pcdh12, Pcdh15, Pcdh17, Pcdh18, Pcdh19, Pcdh7, Pcdh8, Pcdh9, Pcdha1, Pcdha10, Pcdha11, Pcdha12, Pcdha2, Pcdha3, Pcdha4, Pcdha5, Pcdha7, Pcdha8, Pcdha9, Pcdhac1, Pcdhac2, Pcdhb1, Pcdhb10, Pcdhb11,
Pcdhb12, Pcdhb13, Pcdhb14, Pcdhb15, Pcdhb16, Pcdhb17, Pcdhb18, Pcdhb19, Pcdhb2, Pcdhb20, Pcdhb21, Pcdhb22, Pcdhb3, Pcdhb4, Pcdhb5, Pcdhb6, Pcdhb7, Pcdhga1, Pcdhga10, Pcdhga11, Pcdhga2, Pcdhga3, Pcdhga4, Pcdhga6, Pcdhga7,
Pcdhga9, Pcdhgb1, Pcdhgb2, Pcdhgb4, Pcdhgb5, Pcdhgb6, Pcdhgb7, Pcdhgc3, Pcdhgc4, Pced1a, Pced1b, Pcf11, Pcgf1, Pcgf2, Pcgf3, Pcgf5, Pcgf6, Pcid2, Pcif1, Pck1, Pck2, Pclaf, Pclo, Pcm1, Pcmt1,
Pcmtd1, Pcmtd2, Pcna, Pcnp, Pcnt, Pcnx1, Pcnx2, Pcnx3, Pcnx4, Pcolce, Pcolce2, Pcp2, Pcp4l1, Pcsk2, Pcsk4, Pcsk5, Pcsk6, Pcsk7, Pcsk9, Pctp, Pcx, Pcyox1, Pcyox1l, Pcyt1a, Pcyt2,
Pdap1, Pdcd1, Pdcd10, Pdcd11, Pdcd2, Pdcd2l, Pdcd4, Pdcd5, Pdcd6, Pdcd6ip, Pdcd7, Pdcl, Pdcl2, Pdcl3, Pde10a, Pde11a, Pde12, Pde1a, Pde1b, Pde1c, Pde3a, Pde3b, Pde4a, Pde4b, Pde4c,
Pde4d, Pde4dip, Pde5a, Pde6c, Pde6d, Pde6g, Pde7a, Pde7b, Pde8a, Pde8b, Pde9a, Pdf, Pdgfa, Pdgfb, Pdgfc, Pdgfd, Pdgfra, Pdgfrb, Pdgfrl, Pdha1, Pdhb, Pdhx, Pdia2, Pdia3, Pdia4,
Pdia5, Pdia6, Pdik1l, Pdk1, Pdk2, Pdk3, Pdlim1, Pdlim2, Pdlim3, Pdlim4, Pdlim5, Pdlim7, Pdp1, Pdp2, Pdpk1, Pdpn, Pdpr, Pdrg1, Pds5a, Pds5b, Pdss1, Pdss2, Pdx1, Pdxdc1, Pdxk,
Pdxp, Pdyn, Pdzd2, Pdzd4, Pdzd7, Pdzd8, Pdzd9, Pdzk1ip1, Pdzph1, Pdzrn3, Pdzrn4, Pea15a, Peak1, Pear1, Pebp1, Pecam1, Pecr, Peds1, Pef1, Peg12, Peg3, Peli1, Peli2, Peli3, Pelo,
Pelp1, Pemt, Penk, Pepd, Pepf, Per1, Per2, Per3, Perp, Pes1, Pet100, Pet117, Pex1, Pex10, Pex11b, Pex12, Pex13, Pex14, Pex16, Pex19, Pex26, Pex3, Pex5, Pex5l, Pex6,
Pex7, Pf4, Pfas, Pfdn1, Pfdn2, Pfdn4, Pfdn5, Pfkfb1, Pfkfb2, Pfkfb3, Pfkfb4, Pfkl, Pfkm, Pfkp, Pfn1, Pfn2, Pfn3, Pfn4, Pfpl, Pgam1, Pgam2, Pgam5, Pgap1, Pgap2, Pgap3,
Pgap4, Pgap6, Pgbd1, Pgbd5, Pgd, Pgf, Pgghg, Pggt1b, Pgk1, Pgls, Pglyrp1, Pglyrp2, Pgm1, Pgm2, Pgm2l1, Pgm3, Pgm5, Pgp, Pgpep1, Pgpep1l, Pgr, Pgr15l, Pgrmc1, Pgrmc2, Pgs1,
Phactr1, Phactr2, Phactr3, Phactr4, Phax, Phb1, Phb2, Phc2, Phc3, Pheta1, Pheta2, Phf1, Phf12, Phf13, Phf14, Phf19, Phf2, Phf20, Phf20l1, Phf21a, Phf21b, Phf23, Phf24, Phf3, Phf5a,
Phf6, Phf7, Phf8, Phgdh, Phip, Phka1, Phka2, Phkb, Phkg1, Phkg2, Phlda1, Phlda2, Phlda3, Phldb1, Phldb2, Phldb3, Phlpp1, Phlpp2, Phospho1, Phospho2, Phox2a, Phox2b, Phpt1, Phrf1, Phtf1,
Phtf2, Phxr2, Phxr4, Phyh, Phyhd1, Phyhip, Phyhipl, Phykpl, Pi16, Pi4ka, Pi4kb, Pianp, Pias1, Pias2, Pias3, Pias4, Pibf1, Picalm, Pick1, Pid1, Pidd1, Pierce2, Piezo1, Piezo2, Pif1,
Pigb, Pigc, Pigf, Pigg, Pigk, Pigl, Pigm, Pign, Pigo, Pigp, Pigq, Pigr, Pigs, Pigt, Pigu, Pigv, Pigw, Pigx, Pigyl, Pigz, Pih1d1, Pih1d2, Pik3ap1, Pik3c2a, Pik3c2b,
Pik3c2g, Pik3c3, Pik3ca, Pik3cb, Pik3cd, Pik3ip1, Pik3r1, Pik3r2, Pik3r3, Pik3r4, Pik3r5, Pik3r6, Pikfyve, Pilrb1, Pim2, Pim3, Pimreg, Pin1, Pin4, Pink1, Pinlyp, Pinx1, Pip4k2a, Pip4k2b, Pip4k2c,
Pip4p1, Pip4p2, Pip5k1a, Pip5k1b, Pip5k1c, Pip5kl1, Pipox, Pirt, Pisd, Pithd1, Pitpna, Pitpnb, Pitpnc1, Pitpnm1, Pitpnm2, Pitpnm3, Pitrm1, Pitx1, Pitx2, Pitx3, Piwil1, Piwil2, Piwil4, Pja1, Pja2,
Pjvk, Pkd1, Pkd1l1, Pkd1l2, Pkd1l3, Pkd2, Pkd2l2, Pkdcc, Pkdrej, Pkhd1l1, Pkia, Pkib, Pkig, Pklr, Pkm, Pkmyt1, Pkn1, Pkn2, Pkn3, Pknox1, Pknox2, Pkp1, Pkp2, Pkp3, Pkp4,
Pla1a, Pla2g12a, Pla2g12b, Pla2g15, Pla2g1b, Pla2g2c, Pla2g2d, Pla2g2f, Pla2g3, Pla2g4a, Pla2g4e, Pla2g4f, Pla2g5, Pla2g6, Pla2g7, Pla2r1, Plaa, Plaat1, Plaat3, Plaat5, Plac8, Plag1, Plagl1, Plagl2, Plat,
Platr25, Plau, Plaur, Plb1, Plbd1, Plbd2, Plcb1, Plcb2, Plcb3, Plcb4, Plcd1, Plcd3, Plcd4, Plce1, Plcg1, Plcg2, Plch1, Plch2, Plcl1, Plcl2, Plcxd1, Plcxd2, Plcxd3, Pld1, Pld2,
Pld3, Pld5, Plec, Plek, Plek2, Plekha1, Plekha2, Plekha3, Plekha4, Plekha5, Plekha6, Plekha7, Plekha8, Plekhb1, Plekhb2, Plekhd1, Plekhf1, Plekhf2, Plekhg1, Plekhg2, Plekhg3, Plekhg4, Plekhg5, Plekhg6, Plekhh1,
Plekhh2, Plekhh3, Plekhj1, Plekhm1, Plekhm2, Plekhm3, Plekho1, Plekho2, Plet1, Plgrkt, Plin1, Plin2, Plin3, Plin5, Plk2, Plk3, Plk5, Pllp, Plod1, Plod2, Plod3, Plpbp, Plpp1, Plpp2, Plpp3,
Plpp4, Plpp5, Plpp6, Plpp7, Plppr1, Plppr2, Plppr3, Plppr4, Plppr5, Plrg1, Pls1, Pls3, Plscr1, Plscr2, Plscr3, Plscr4, Pltp, Plvap, Plxdc1, Plxdc2, Plxna1, Plxna2, Plxna3, Plxna4, Plxnb1,
Plxnb2, Plxnb3, Plxnc1, Plxnd1, Pm20d1, Pm20d2, Pmaip1, Pmch, Pmepa1, Pmf1, Pmis2, Pml, Pmm1, Pmm2, Pmp22, Pmpca, Pmpcb, Pms1, Pms2, Pmvk, Pnck, Pnisr, Pnkd, Pnkp, Pnldc1,
Pnma1, Pnma2, Pnma3, Pnma6e, Pnma8b, Pnmt, Pnn, Pno1, Pnoc, Pnp, Pnpla2, Pnpla3, Pnpla5, Pnpla7, Pnpla8, Pnpo, Pnpt1, Pnrc1, Pnrc2, Poc1a, Poc1b, Poc5, Podn, Podnl1, Podxl,
Podxl2, Pofut1, Pofut2, Pofut4, Pogk, Poglut1, Poglut3, Pogz, Pola1, Pola2, Polb, Pold1, Pold2, Pold3, Pold4, Poldip2, Poldip3, Pole, Pole2, Pole3, Pole4, Polg, Polg2, Polh, Poli,
Polk, Poll, Polm, Poln, Polq, Polr1a, Polr1b, Polr1c, Polr1d, Polr1e, Polr1f, Polr1g, Polr1h, Polr1has, Polr2a, Polr2b, Polr2c, Polr2d, Polr2e, Polr2f, Polr2g, Polr2h, Polr2i, Polr2j, Polr2k,
Polr2l, Polr2m, Polr3a, Polr3b, Polr3c, Polr3d, Polr3e, Polr3f, Polr3g, Polr3gl, Polr3h, Polr3k, Polrmt, Pom121, Pom121l2, Pomc, Pomgnt1, Pomgnt2, Pomk, Pomp, Pomt1, Pomt2, Pon2, Pon3, Pop1,
Pop4, Pop5, Pop7, Popdc1, Popdc3, Por, Porcn, Postn, Pot1a, Pot1b, Pou1f1, Pou2af3, Pou2f1, Pou2f2, Pou3f1, Pou3f2, Pou3f3, Pou3f4, Pou4f1, Pou4f2, Pou4f3, Pou5f1, Pou6f1, Pou6f2, Ppa1,
Ppa2, Ppan, Ppara, Ppard, Ppargc1a, Ppargc1b, Ppat, Ppcdc, Ppcs, Ppdpf, Ppef2, Ppfia1, Ppfia2, Ppfia3, Ppfia4, Ppfibp1, Ppfibp2, Pphln1, Ppia, Ppib, Ppic, Ppid, Ppie, Ppif, Ppig,
Ppih, Ppil1, Ppil2, Ppil3, Ppil4, Ppil6, Ppip5k1, Ppip5k2, Ppl, Ppm1a, Ppm1b, Ppm1d, Ppm1e, Ppm1f, Ppm1g, Ppm1h, Ppm1j, Ppm1l, Ppm1m, Ppm1n, Ppme1, Ppox, Ppp1ca, Ppp1cb, Ppp1cc,
Ppp1r10, Ppp1r11, Ppp1r12a, Ppp1r12b, Ppp1r12c, Ppp1r13b, Ppp1r13l, Ppp1r14a, Ppp1r14b, Ppp1r14c, Ppp1r14d, Ppp1r15a, Ppp1r15b, Ppp1r16a, Ppp1r16b, Ppp1r18, Ppp1r1a, Ppp1r1b, Ppp1r1c, Ppp1r2, Ppp1r21, Ppp1r26, Ppp1r27, Ppp1r35, Ppp1r36,
Ppp1r36dn, Ppp1r37, Ppp1r3b, Ppp1r3c, Ppp1r3d, Ppp1r3e, Ppp1r3f, Ppp1r3g, Ppp1r42, Ppp1r7, Ppp1r8, Ppp1r9a, Ppp1r9b, Ppp2ca, Ppp2cb, Ppp2r1a, Ppp2r1b, Ppp2r2a, Ppp2r2b, Ppp2r2c, Ppp2r2d, Ppp2r3a, Ppp2r3c, Ppp2r3d, Ppp2r5a,
Ppp2r5b, Ppp2r5d, Ppp2r5e, Ppp3ca, Ppp3cb, Ppp3cc, Ppp3r1, Ppp4c, Ppp4r1, Ppp4r2, Ppp4r3a, Ppp4r3b, Ppp4r4, Ppp5c, Ppp6c, Ppp6r1, Ppp6r3, Pprc1, Ppt1, Ppt2, Pptc7, Ppwd1, Ppy, Pqbp1, Pradc1,
Praf2, Prag1, Prame62, Pramel1, Pramel12, Pramel13, Pramel23, Pramel6, Pramel7, Prc1, Prcc, Prcd, Prcp, Prdm1, Prdm10, Prdm11, Prdm12, Prdm13, Prdm14, Prdm15, Prdm16, Prdm2, Prdm4, Prdm5, Prdm6,
Prdm8, Prdm9, Prdx1, Prdx2, Prdx3, Prdx4, Prdx5, Prdx6, Preb, Prelid1, Prelid2, Prelid3a, Prelid3b, Prelp, Prep, Prepl, Prex1, Prex2, Prf1, Prickle1, Prickle2, Prickle3, Prickle4, Prim1, Prim2,
Prima1, Primpol, Prkaa1, Prkaa2, Prkab1, Prkab2, Prkaca, Prkacb, Prkag1, Prkag2, Prkag3, Prkar1a, Prkar1b, Prkar2a, Prkar2b, Prkca, Prkcb, Prkcd, Prkce, Prkcg, Prkch, Prkci, Prkcq, Prkcsh, Prkcz,
Prkd1, Prkd2, Prkd3, Prkdc, Prkg1, Prkg2, Prkn, Prkra, Prkrip1, Prkx, Prl3a1, Prl7b1, Prl8a8, Prlhr, Prlr, Prm1, Prm2, Prmt2, Prmt3, Prmt5, Prmt6, Prmt7, Prmt8, Prmt9, Prn,
Prnd, Prnp, Prob1, Proc, Proca1, Procr, Prodh, Prodh2, Prok1, Prok2, Prokr1, Prokr2, Prom1, Prom2, Prop1, Prorp, Prorsd1, Pros1, Proser1, Proser2, Proser3, Prox1, Prox2, Proz, Prpf18,
Prpf19, Prpf3, Prpf31, Prpf38b, Prpf39, Prpf4, Prpf40a, Prpf40b, Prpf4b, Prpf6, Prpf8, Prph, Prph2, Prps1l3, Prps2, Prpsap1, Prpsap2, Prr11, Prr12, Prr13, Prr14, Prr14l, Prr15, Prr15l, Prr16,
Prr18, Prr19, Prr22, Prr23a1, Prr23a2, Prr23a3, Prr29, Prr3, Prr30, Prr33, Prr35, Prr36, Prr5, Prr5l, Prr7, Prrc1, Prrc2a, Prrc2b, Prrc2c, Prrg1, Prrg2, Prrg3, Prrg4, Prrt1, Prrt1b,
Prrt2, Prrt3, Prrt4, Prrx1, Prrx2, Prss12, Prss16, Prss21, Prss23, Prss27, Prss28, Prss29, Prss30, Prss32, Prss33, Prss34, Prss35, Prss36, Prss38, Prss39, Prss3b, Prss3l, Prss40, Prss41, Prss42,
Prss43, Prss44, Prss45, Prss46, Prss48, Prss50, Prss51, Prss53, Prss55, Prss56, Prss57, Prss58, Prss59, Prtg, Prtn3, Prune1, Prune2, Prx, Prxl2a, Prxl2c, Psap, Psapl1, Psat1, Psd, Psd2,
Psd3, Psd4, Psen1, Psen2, Psenen, Psg18, Psg21, Psg29, Psip1, Pskh1, Psma1, Psma2, Psma4, Psma5, Psma6, Psma7, Psmb1, Psmb10, Psmb11, Psmb2, Psmb3, Psmb4, Psmb5, Psmb6, Psmb7,
Psmb8, Psmb9, Psmc2, Psmc3, Psmc3ip, Psmc4, Psmc5, Psmc6, Psmd1, Psmd11, Psmd12, Psmd13, Psmd14, Psmd2, Psmd3, Psmd4, Psmd5, Psmd6, Psmd7, Psmd8, Psmd9, Psme1, Psme2, Psme3, Psme3ip1,
Psme4, Psmf1, Psmg1, Psmg2, Psmg3, Psors1c2, Pspc1, Psph, Psrc1, Pstk, Pstpip1, Pstpip2, Ptar1, Ptbp1, Ptbp2, Ptbp3, Ptcd1, Ptcd2, Ptcd3, Ptch1, Ptch2, Ptchd1, Ptchd1as, Ptchd3, Ptchd4,
Ptdss1, Ptdss2, Pten, Pter, Ptf1a, Ptgdr, Ptger1, Ptger3, Ptger4, Ptges, Ptges2, Ptges3, Ptges3l, Ptgfr, Ptgfrn, Ptgis, Ptgr1, Ptgr2, Ptgr3, Ptgs1, Ptgs2, Pth, Pth1r, Pth2, Pth2r,
Pthlh, Ptk2, Ptk2b, Ptk7, Ptma, Ptms, Ptn, Ptov1, Ptp4a1, Ptp4a2, Ptp4a3, Ptpa, Ptpdc1, Ptpn1, Ptpn11, Ptpn12, Ptpn13, Ptpn14, Ptpn18, Ptpn2, Ptpn20, Ptpn21, Ptpn22, Ptpn23, Ptpn3,
Ptpn4, Ptpn5, Ptpn6, Ptpn7, Ptpn9, Ptpra, Ptprb, Ptprc, Ptprd, Ptprf, Ptprg, Ptprh, Ptprj, Ptprk, Ptprm, Ptprn, Ptprn2, Ptpro, Ptprq, Ptprr, Ptprs, Ptprt, Ptpru, Ptprz1, Ptrh1,
Ptrh2, Ptrhd1, Pts, Pttg1, Pttg1ip, Ptx3, Puf60, Pum1, Pum2, Pum3, Pura, Purb, Purg, Pus1, Pus10, Pus3, Pus7, Pus7l, Pusl1, Pvalb, Pvr, Pwp1, Pwp2, Pwwp2a, Pwwp2b,
Pwwp3a, Pwwp3b, Pxdc1, Pxdn, Pxk, Pxmp2, Pxmp4, Pxn, Pxt1, Pxylp1, Pycr1, Pycr2, Pygb, Pygl, Pygm, Pygo1, Pygo2, Pym1, Pyroxd1, Pyurf, Pyy, Qars1, Qdpr, Qki, Qng1,
Qpctl, Qprt, Qrfp, Qrfpr, Qrfprl, Qrich1, Qrich2, Qser1, Qsox1, Qsox2, Qtgal, Qtman, Qtrt1, Qtrt2, R3hcc1, R3hcc1l, R3hdm1, R3hdm2, R3hdm4, Rab10, Rab11a, Rab11b, Rab11fip1, Rab11fip2, Rab11fip3,
Rab11fip4, Rab11fip5, Rab12, Rab13, Rab14, Rab15, Rab17, Rab18, Rab19, Rab1a, Rab1b, Rab20, Rab21, Rab22a, Rab23, Rab24, Rab25, Rab26, Rab27a, Rab27b, Rab28, Rab29, Rab2a, Rab2b, Rab30,
Rab31, Rab32, Rab33a, Rab33b, Rab34, Rab35, Rab36, Rab37, Rab38, Rab39a, Rab39b, Rab3a, Rab3b, Rab3c, Rab3d, Rab3gap1, Rab3gap2, Rab3il1, Rab3ip, Rab40b, Rab40c, Rab42, Rab43, Rab44, Rab4a,
Rab4b, Rab5a, Rab5b, Rab5c, Rab5if, Rab6a, Rab6b, Rab7, Rab8a, Rab8b, Rab9, Rab9b, Rabac1, Rabep1, Rabep2, Rabepk, Rabgap1, Rabgap1l, Rabgef1, Rabggta, Rabggtb, Rabif, Rabl2, Rabl3, Rabl6,
Rac1, Rac3, Racgap1, Rack1, Rad1, Rad17, Rad18, Rad21, Rad23a, Rad23b, Rad50, Rad51, Rad51ap1, Rad51ap2, Rad51c, Rad51d, Rad52, Rad54b, Rad54l, Rad54l2, Rad9b, Radil, Radx, Rae1, Raet1d,
Raet1e, Raf1, Rag1, Rag2, Rai1, Rai14, Rai2, Rala, Ralb, Ralbp1, Ralgapa1, Ralgapa2, Ralgapb, Ralgds, Ralgps1, Ralgps2, Raly, Ramac, Ramacl, Ramp1, Ramp2, Ramp3, Ran, Ranbp1, Ranbp10,
Ranbp17, Ranbp2, Ranbp3, Ranbp6, Ranbp9, Rangap1, Rap1a, Rap1b, Rap1gap, Rap1gap2, Rap1gds1, Rap2a, Rap2b, Rap2c, Rapgef1, Rapgef2, Rapgef3, Rapgef4, Rapgef6, Rapgefl1, Raph1, Rapsn, Rara, Rarb, Rarg,
Rarres1, Rars1, Rars2, Rasa1, Rasa2, Rasa3, Rasa4, Rasal1, Rasal2, Rasal3, Rasd1, Rasd2, Rasef, Rasgef1a, Rasgef1b, Rasgef1c, Rasgrf1, Rasgrf2, Rasgrp1, Rasgrp2, Rasgrp3, Rasip1, Rasl10a, Rasl10b, Rasl11a,
Rasl11b, Rasl12, Rasl2-9, Rassf1, Rassf10, Rassf2, Rassf3, Rassf4, Rassf5, Rassf6, Rassf7, Rassf8, Rassf9, Raver1, Raver2, Rax, Rb1, Rb1cc1, Rbak, Rbbp4, Rbbp5, Rbbp6, Rbbp7, Rbbp8, Rbbp8nl,
Rbbp9, Rbck1, Rbfa, Rbfox2, Rbfox3, Rbis, Rbks, Rbl1, Rbl2, Rbm11, Rbm12, Rbm12b1, Rbm14, Rbm15, Rbm15b, Rbm17, Rbm18, Rbm19, Rbm20, Rbm22, Rbm24, Rbm25, Rbm26, Rbm27, Rbm28,
Rbm3, Rbm33, Rbm34, Rbm38, Rbm39, Rbm4, Rbm42, Rbm43, Rbm44, Rbm45, Rbm46, Rbm47, Rbm48, Rbm4b, Rbm5, Rbm6, Rbm7, Rbm8a, Rbms1, Rbms2, Rbms3, Rbmxl1, Rbmxl2, Rbp1, Rbp4,
Rbp7, Rbpj, Rbpjl, Rbpms, Rbpms2, Rbsn, Rbx1, Rc3h1, Rc3h2, Rcan1, Rcan2, Rcan3, Rcbtb1, Rcbtb2, Rcc1, Rcc1l, Rcc2, Rccd1, Rce1, Rchy1, Rcl1, Rcn1, Rcn2, Rcn3, Rcor1,
Rcor2, Rcor3, Rcsd1, Rcvrn, Rd3, Rd3l, Rdh10, Rdh11, Rdh12, Rdh13, Rdh14, Rdh5, Rdh7, Rdm1, Rdx, Rec114, Rec8, Reck, Recql, Recql4, Recql5, Reep1, Reep2, Reep3, Reep4,
Reep6, Reg3d, Reg4, Rela, Relb, Relch, Rell1, Rell2, Reln, Relt, Rem1, Rem2, Renbp, Repin1, Reps1, Reps2, Rer1, Rere, Rerg, Resf1, Resp18, Rest, Ret, Retreg1, Retreg2,
Retreg3, Retsat, Rev1, Rev3l, Rex1bd, Rexo1, Rexo2, Rexo4, Rexo5, Rfc1, Rfc2, Rfc3, Rfc4, Rfc5, Rfesd, Rffl, Rfk, Rflna, Rflnb, Rfng, Rfpl4b, Rft1, Rftn1, Rftn2, Rfwd3,
Rfx1, Rfx2, Rfx3, Rfx4, Rfx5, Rfx6, Rfx7, Rfx8, Rfxank, Rfxap, Rgcc, Rgl1, Rgl2, Rgl3, Rgma, Rgmb, Rgn, Rgp1, Rgs1, Rgs10, Rgs11, Rgs12, Rgs14, Rgs16, Rgs17,
Rgs19, Rgs2, Rgs20, Rgs21, Rgs22, Rgs3, Rgs4, Rgs6, Rgs7, Rgs7bp, Rgs8, Rgs9, Rgs9bp, Rgsl1, Rhag, Rhbdd1, Rhbdd2, Rhbdd3, Rhbdf1, Rhbdf2, Rhbdl1, Rhbdl2, Rhbdl3, Rhbg, Rhcg,
Rhd, Rheb, Rhebl1, Rhno1, Rho, Rhoa, Rhob, Rhobtb1, Rhobtb2, Rhobtb3, Rhoc, Rhod, Rhof, Rhog, Rhoh, Rhoj, Rhoq, Rhot1, Rhot2, Rhou, Rhov, Rhox10, Rhox6, Rhox7a, Rhox9,
Rhpn1, Rhpn2, Ribc1, Ribc2, Ric1, Ric3, Ric8a, Ric8b, Rictor, Rida, Rif1, Rigi, Riiad1, Rilp, Rilpl1, Rilpl2, Rimbp2, Rimbp3, Rimkla, Rimklb, Rims1, Rims2, Rims3, Rims4, Rin1,
Rin2, Rin3, Ring1, Rinl, Rint1, Riok1, Riok2, Riok3, Riox1, Riox2, Ripk1, Ripk2, Ripk3, Ripk4, Ripor1, Ripor2, Ripor3, Ripply1, Ripply2, Ripply3, Rit1, Rit2, Rita1, Rlbp1, Rlf,
Rln1, Rln3, Rmc1, Rmdn1, Rmdn3, Rmi1, Rmi2, Rmnd1, Rmnd5a, Rmnd5b, Rmp64, Rnase1, Rnase11, Rnase12, Rnase2b, Rnase4, Rnaseh1, Rnaseh2a, Rnaseh2b, Rnaseh2c, Rnasek, Rnasel, Rnd1, Rnd2, Rnd3,
Rnf10, Rnf103, Rnf11, Rnf111, Rnf112, Rnf113a1, Rnf114, Rnf115, Rnf121, Rnf122, Rnf123, Rnf125, Rnf126, Rnf128, Rnf130, Rnf133, Rnf135, Rnf138, Rnf138rt1, Rnf139, Rnf14, Rnf141, Rnf144a, Rnf144b, Rnf145,
Rnf146, Rnf148, Rnf149, Rnf150, Rnf152, Rnf157, Rnf166, Rnf167, Rnf169, Rnf17, Rnf170, Rnf181, Rnf182, Rnf183, Rnf185, Rnf186, Rnf187, Rnf19a, Rnf19b, Rnf2, Rnf20, Rnf207, Rnf208, Rnf212, Rnf213,
Rnf214, Rnf215, Rnf216, Rnf217, Rnf220, Rnf222, Rnf224, Rnf225, Rnf227, Rnf24, Rnf25, Rnf26, Rnf26rt, Rnf31, Rnf32, Rnf34, Rnf38, Rnf39, Rnf4, Rnf40, Rnf41, Rnf43, Rnf44, Rnf5, Rnf6,
Rnf7, Rnf7l, Rnf8, Rnft1, Rnft2, Rngtt, Rnh1, Rnls, Rnmt, Rnpc3, Rnpep, Rnpepl1, Rnps1, Ro60, Robo2, Robo3, Robo4, Rock1, Rock2, Rogdi, Rom1, Romo1, Ropn1, Ropn1l, Ror1,
Ror2, Rora, Rorb, Rorc, Rp1, Rp2, RP23-233O1.1, Rp9, Rpa1, Rpa3, Rpain, Rpap1, Rpap2, Rpap3, Rpe, Rpf1, Rpf2, Rpgrip1, Rpgrip1l, Rph3a, Rph3al, Rpia, Rpl10, Rpl10a, Rpl10l,
Rpl11, Rpl12, Rpl13, Rpl13a, Rpl14, Rpl15, Rpl17, Rpl18, Rpl18a, Rpl19, Rpl21, Rpl22, Rpl22l1, Rpl23, Rpl23a, Rpl24, Rpl26, Rpl27, Rpl27a, Rpl28, Rpl29, Rpl3, Rpl30, Rpl31, Rpl32,
Rpl34, Rpl35, Rpl35a, Rpl36, Rpl36-ps4, Rpl36a, Rpl37, Rpl37a, Rpl38, Rpl39, Rpl4, Rpl41, Rpl5, Rpl6, Rpl7, Rpl7a, Rpl7l1, Rpl9, Rpl9-ps1, Rpl9-ps6, Rplp0, Rplp1, Rplp2, Rpn1, Rpn2,
Rpp14, Rpp21, Rpp25, Rpp25l, Rpp38, Rprd1a, Rprd1b, Rprd2, Rprm, Rprml, Rps10, Rps11, Rps12, Rps13, Rps14, Rps15, Rps15a, Rps16, Rps17, Rps18, Rps19, Rps19bp1, Rps2, Rps20, Rps21,
Rps23, Rps23rg1, Rps24, Rps25, Rps26, Rps27, Rps27a, Rps27l, Rps28, Rps29, Rps3, Rps3a1, Rps4x, Rps5, Rps6, Rps6ka1, Rps6ka2, Rps6ka3, Rps6ka4, Rps6ka5, Rps6ka6, Rps6kb1, Rps6kb2, Rps6kc1, Rps6kl1,
Rps7, Rps8, Rps9, Rpsa, Rptor, Rpusd1, Rpusd2, Rpusd3, Rpusd4, Rrad, Rraga, Rragc, Rragd, Rras, Rras2, Rrbp1, Rreb1, Rrm1, Rrm2, Rrm2b, Rrn3, Rrp1, Rrp12, Rrp15, Rrp1b,
Rrp36, Rrp7a, Rrp8, Rrp9, Rrs1, Rs1, Rsad1, Rsad2, Rsbn1, Rsbn1l, Rsf1, Rskr, Rsl1, Rsl1d1, Rsl24d1, Rslcan18, Rsph1, Rsph10b, Rsph14, Rsph3a, Rsph3b, Rsph4a, Rsph6a, Rsph9, Rspo1,
Rspo2, Rspo3, Rspo4, Rspry1, Rsrc1, Rsrc2, Rsrp1, Rsu1, Rtbdn, Rtca, Rtcb, Rtel1, Rtf1, Rtf2, Rtkn, Rtkn2, Rtl4, Rtl5, Rtl6, Rtl8c, Rtn1, Rtn2, Rtn3, Rtn4, Rtn4ip1,
Rtn4r, Rtn4rl1, Rtn4rl2, Rtp2, Rtp3, Rtp4, Rtraf, Rubcn, Rubcnl, Rufy1, Rufy2, Rufy3, Rufy4, Rundc1, Rundc3a, Rundc3b, Runx1t1, Runx2, Runx3, Rusc1, Rusc2, Rusf1, Ruvbl1, Ruvbl2, Rwdd1,
Rwdd2a, Rwdd2b, Rwdd3, Rwdd4a, Rxfp1, Rxfp2, Rxfp3, Rxra, Rxrb, Rxrg, Rxylt1, Rybp, Ryk, Ryr1, Ryr2, Ryr3, S100a1, S100a10, S100a11, S100a13, S100a16, S100a3, S100a6, S100a7a, S100pbp,
S100z, S1pr1, S1pr2, S1pr3, S1pr4, S1pr5, Saal1, Sack1a, Sack1b, Sack1c, Sack1d, Sack1e, Sack1f, Sack1g, Sack1h, Sacm1l, Sacs, Sae1, Safb, Safb2, Sag, Sall2, Sall3, Sall4, Samd1,
Samd10, Samd11, Samd12, Samd13, Samd14, Samd15, Samd4, Samd5, Samd7, Samd8, Samhd1, Samm50, Samtor, Sanbr, Sap25, Sap30, Sap30bp, Sap30l, Sapcd1, Sapcd2, Sar1a, Sar1b, Sardh, Sarm1, Sarnp,
Sars1, Sars2, Sart1, Sart3, Sash1, Sass6, Sat1, Sat2, Satb1, Satb2, Satl1, Sav1, Saxo1, Saxo2, Saxo5, Saxo6, Saysd1, Sbds, Sbf1, Sbf2, Sbk1, Sbk2, Sbk3, Sbno1, Sbno2,
Sbpl, Sbspon, Sc5d, Scaf1, Scaf11, Scaf4, Scaf8, Scai, Scamp1, Scamp2, Scamp3, Scamp4, Scamp5, Scap, Scaper, Scara3, Scara5, Scarb1, Scarb2, Scarf2, Scart1, Sccpdh, Scd1, Scd2, Scd3,
Scd4, Scel, Scfd1, Scfd2, Scg2, Scg3, Scg5, Scgb1c1, Scgb2a2, Scgb2b26, Scgb3a1, Scgn, Schip1, Scimp, Scin, Sclt1, Scly, Scmh1, Scml2, Scml4, Scn10a, Scn1a, Scn1b, Scn2a, Scn2b,
Scn3a, Scn3b, Scn4b, Scn5a, Scn8a, Scn9a, Scnm1, Scnn1a, Scnn1b, Scnn1g, Sco1, Sco2, Scoc, Scp2, Scpppq1, Scrib, Scrn1, Scrn2, Scrn3, Scrt1, Scrt2, Sct, Sctr, Scube1, Scube2,
Scube3, Scx, Scyl1, Scyl2, Scyl3, Sdad1, Sdc1, Sdc2, Sdc3, Sdc4, Sdcbp, Sdcbp2, Sdccag8, Sde2, Sdf2, Sdf2l1, Sdf4, Sdha, Sdhaf1, Sdhaf2, Sdhaf3, Sdhb, Sdhc, Sdhd, Sdk1,
Sdk2, Sdr16c5, Sdr39u1, Sdr42e1, Sdr9c7, Sds, Sdsl, Sebox, Sec11a, Sec11c, Sec13, Sec14l1, Sec14l2, Sec14l3, Sec14l4, Sec14l5, Sec16a, Sec16b, Sec22a, Sec22b, Sec22c, Sec23a, Sec23b, Sec23ip, Sec24a,
Sec24b, Sec24c, Sec24d, Sec31a, Sec31b, Sec61a1, Sec61a2, Sec61b, Sec61bl, Sec61g, Sec62, Sec63, Secisbp2, Secisbp2l, Sectm1a, Seh1l, Sel1l, Sel1l2, Sel1l3, Selenbp1, Selenof, Selenoh, Selenoi, Selenok, Selenom,
Selenon, Selenoo, Selenop, Selenos, Selenot, Selenov, Selenow, Sell, Selp, Selplg, Sema3a, Sema3b, Sema3c, Sema3d, Sema3e, Sema3f, Sema3g, Sema4a, Sema4b, Sema4c, Sema4d, Sema4f, Sema4g, Sema5a, Sema5b,
Sema6a, Sema6b, Sema6c, Sema6d, Sema7a, Semg1, Senp1, Senp2, Senp3, Senp5, Senp6, Senp7, Senp8, Sephs1, Sephs2, Sepsecs, Septin1, Septin10, Septin11, Septin14, Septin2, Septin3, Septin4, Septin5, Septin6,
Septin7, Septin8, Septin9, Serac1, Serbp1, Serf1, Serf2, Sergef, Serhl, Serinc1, Serinc2, Serinc3, Serinc5, Serp2, Serpina10, Serpina16, Serpina1f, Serpina3a, Serpina3f, Serpina3g, Serpina3k, Serpina3m, Serpinb11, Serpinb1a, Serpinb2,
Serpinb3a, Serpinb5, Serpinb6a, Serpinb6e, Serpinb8, Serpinb9, Serpinb9b, Serpinc1, Serpind1, Serpine1, Serpine2, Serpinf1, Serpinf2, Serping1, Serpinh1, Serpini1, Sertad1, Sertad2, Sertad3, Sertad4, Sertm1, Sertm2, Sesn1, Sesn2, Sesn3,
Sestd1, Set, Setbp1, Setd1a, Setd1b, Setd2, Setd3, Setd5, Setd6, Setd7, Setdb2, Setx, Sez6, Sez6l, Sez6l2, Sf1, Sf3a1, Sf3a2, Sf3a3, Sf3b1, Sf3b2, Sf3b3, Sf3b4, Sf3b6, Sfi1,
Sfmbt1, Sfmbt2, Sfpq, Sfr1, Sfrp1, Sfrp2, Sfrp4, Sfrp5, Sfswap, Sft2d1, Sft2d2, Sfta2, Sftpb, Sftpc, Sfxn1, Sfxn2, Sfxn3, Sfxn5, Sgca, Sgcb, Sgcd, Sgce, Sgcg, Sgcz, Sgf29,
Sgip1, Sgk1, Sgk2, Sgk3, Sgms1, Sgms2, Sgo1, Sgo2, Sgo2b, Sgpl1, Sgpp1, Sgpp2, Sgsh, Sgsm1, Sgsm2, Sgsm3, Sgta, Sgtb, Sh2b1, Sh2b2, Sh2b3, Sh2d1b1, Sh2d3c, Sh2d4a, Sh2d5,
Sh2d6, Sh2d7, Sh3bgr, Sh3bgrl, Sh3bgrl2, Sh3bgrl3, Sh3bp1, Sh3bp2, Sh3bp4, Sh3bp5, Sh3bp5l, Sh3d19, Sh3gl1, Sh3gl2, Sh3gl3, Sh3glb1, Sh3glb2, Sh3kbp1, Sh3pxd2a, Sh3pxd2b, Sh3rf1, Sh3rf2, Sh3rf3, Sh3tc1, Sh3yl1,
Shank1, Shank2, Shank3, Sharpin, Shb, Shbg, Shc1, Shc2, Shc3, Shc4, Shcbp1, Shd, She, Shf, Shfl, Shh, Shisa2, Shisa3, Shisa4, Shisa5, Shisa6, Shisa7, Shisa8, Shisa9, Shisal1,
Shisal2a, Shisal2b, Shkbp1, Shld1, Shld2, Shmt1, Shmt2, Shoc2, Shox2, Shpk, Shprh, Shq1, Shroom1, Shroom2, Shroom3, Shroom4, Shtn1, Siae, Siah1a, Siah1b, Siah2, Siah3, Sidt1, Sidt2, Sigirr,
Siglec1, Siglec15, Siglecg, Siglecl2, Sigmar1, Sik1, Sik2, Sik3, Sike1, Sil1, Sim1, Sim2, Simc1, Sin3a, Sin3b, Sinhcaf, Sipa1, Sipa1l1, Sipa1l3, Sir2l1, Siral2, Sirpa, Sirpd, Sirt1, Sirt2,
Sirt3, Sirt4, Sirt6, Sirt7, Sis, Sit1, Siva1, Six1, Six2, Six3, Six4, Six5, Six6, Ska1, Ska2, Ska3, Skap1, Skap2, Ski, Skic2, Skic3, Skic8, Skida1, Skil, Skint7,
Skint8, Skor1, Skor2, Skp1, Skp2, Sla, Sla2, Slain1, Slain2, Slamf6, Slbp, Slc10a1, Slc10a2, Slc10a4, Slc10a4-ps, Slc10a6, Slc10a7, Slc11a1, Slc11a2, Slc12a2, Slc12a4, Slc12a5, Slc12a6, Slc12a7, Slc12a8,
Slc12a9, Slc13a2, Slc13a3, Slc13a4, Slc13a5, Slc14a1, Slc14a2, Slc15a1, Slc15a2, Slc15a4, Slc15a5, Slc16a1, Slc16a10, Slc16a11, Slc16a12, Slc16a13, Slc16a14, Slc16a2, Slc16a3, Slc16a5, Slc16a6, Slc16a7, Slc16a8, Slc16a9, Slc17a2,
Slc17a5, Slc17a6, Slc17a7, Slc17a8, Slc17a9, Slc18a1, Slc18a2, Slc18a3, Slc18b1, Slc19a1, Slc19a2, Slc19a3, Slc1a1, Slc1a2, Slc1a3, Slc1a4, Slc1a5, Slc1a6, Slc1a7, Slc20a1, Slc20a2, Slc22a12, Slc22a15, Slc22a16, Slc22a17,
Slc22a21, Slc22a23, Slc22a26, Slc22a3, Slc22a4, Slc22a5, Slc22a7, Slc23a1, Slc23a2, Slc23a3, Slc23a4, Slc24a1, Slc24a2, Slc24a3, Slc24a4, Slc24a5, Slc25a1, Slc25a10, Slc25a11, Slc25a12, Slc25a13, Slc25a14, Slc25a15, Slc25a16, Slc25a17,
Slc25a18, Slc25a19, Slc25a2, Slc25a20, Slc25a21, Slc25a22, Slc25a23, Slc25a25, Slc25a26, Slc25a27, Slc25a28, Slc25a29, Slc25a3, Slc25a30, Slc25a31, Slc25a32, Slc25a33, Slc25a34, Slc25a35, Slc25a36, Slc25a38, Slc25a39, Slc25a4, Slc25a40, Slc25a41,
Slc25a42, Slc25a43, Slc25a44, Slc25a45, Slc25a46, Slc25a47, Slc25a48, Slc25a5, Slc25a51, Slc25a53, Slc26a1, Slc26a10, Slc26a11, Slc26a2, Slc26a3, Slc26a4, Slc26a5, Slc26a6, Slc26a7, Slc26a8, Slc26a9, Slc27a1, Slc27a2, Slc27a3, Slc27a6,
Slc29a1, Slc29a2, Slc29a3, Slc29a4, Slc2a1, Slc2a10, Slc2a12, Slc2a13, Slc2a2, Slc2a3, Slc2a4, Slc2a5, Slc2a6, Slc2a7, Slc2a9, Slc30a1, Slc30a10, Slc30a2, Slc30a3, Slc30a4, Slc30a5, Slc30a6, Slc30a7, Slc30a9, Slc31a1,
Slc31a2, Slc32a1, Slc33a1, Slc33a2, Slc34a2, Slc34a3, Slc35a1, Slc35a2, Slc35a3, Slc35a4, Slc35a5, Slc35b1, Slc35b2, Slc35b3, Slc35b4, Slc35c1, Slc35d1, Slc35d2, Slc35d3, Slc35e1, Slc35e2, Slc35e3, Slc35e4, Slc35f1, Slc35f2,
Slc35f3, Slc35f4, Slc35f5, Slc35f6, Slc35g1, Slc35g2, Slc35h1, Slc36a1, Slc36a2, Slc36a4, Slc37a1, Slc37a2, Slc37a3, Slc37a4, Slc38a1, Slc38a10, Slc38a11, Slc38a12, Slc38a2, Slc38a3, Slc38a4, Slc38a6, Slc38a7, Slc38a8, Slc38a9,
Slc39a1, Slc39a10, Slc39a11, Slc39a13, Slc39a14, Slc39a2, Slc39a3, Slc39a6, Slc39a7, Slc39a8, Slc39a9, Slc3a2, Slc40a1, Slc41a1, Slc41a2, Slc43a1, Slc43a2, Slc43a3, Slc44a1, Slc44a2, Slc44a3, Slc44a4, Slc44a5, Slc45a1, Slc45a2,
Slc45a3, Slc45a4, Slc46a1, Slc46a2, Slc46a3, Slc47a1, Slc47a2, Slc48a1, Slc49a3, Slc49a4, Slc4a1, Slc4a10, Slc4a11, Slc4a1ap, Slc4a2, Slc4a3, Slc4a4, Slc4a5, Slc4a7, Slc4a8, Slc4a9, Slc50a1, Slc51b, Slc52a2, Slc52a3,
Slc5a1, Slc5a2, Slc5a3, Slc5a4a, Slc5a4b, Slc5a5, Slc5a6, Slc5a7, Slc5a8, Slc60a1, Slc60a2a, Slc60a2b, Slc60a2c, Slc61a1, Slc66a1, Slc66a2, Slc66a3, Slc67a1, Slc67a2, Slc68a1, Slc68a2, Slc6a1, Slc6a11, Slc6a12, Slc6a13,
Slc6a15, Slc6a16, Slc6a17, Slc6a19, Slc6a2, Slc6a20a, Slc6a20b, Slc6a21, Slc6a3, Slc6a4, Slc6a5, Slc6a6, Slc6a7, Slc6a8, Slc6a9, Slc71a2, Slc72a1, Slc75a1, Slc7a1, Slc7a10, Slc7a14, Slc7a15, Slc7a2, Slc7a4, Slc7a5,
Slc7a6, Slc7a6os, Slc7a7, Slc7a8, Slc7a9, Slc8a1, Slc8a2, Slc8a3, Slc8b1, Slc9a1, Slc9a2, Slc9a3, Slc9a4, Slc9a5, Slc9a6, Slc9a7, Slc9a8, Slc9b1, Slc9b2, Slc9d1, Slco1a5, Slco1a7, Slco1b2, Slco1c1, Slco2a1,
Slco2b1, Slco3a1, Slco4a1, Slco4c1, Slco5a1, Slf1, Slf2, Slfn14, Slfn3, Slfn5, Slfn8, Slfn9, Slfnl1, Slirp, Slit1, Slit2, Slit3, Slitrk2, Slitrk3, Slitrk4, Slitrk5, Slk, Slmap, Sln, Slpi,
Sltm, Slu7, Slurp2, Slx1b, Slx4, Slx4ip, Slx9, Smad1, Smad2, Smad3, Smad4, Smad5, Smad6, Smad7, Smad9, Smagp, Smap1, Smarca1, Smarca4, Smarca5, Smarcad1, Smarcal1, Smarcb1, Smarcc1, Smarcc2,
Smarcd1, Smarcd2, Smarcd3, Smarce1, Smc1a, Smc1b, Smc2, Smc3, Smc4, Smc5, Smc6, Smchd1, Smco1, Smco2, Smco4, Smcr8, Smdt1, Smg1, Smg5, Smg6, Smg7, Smg8, Smg9, Smim1, Smim10l1

Transcription factor: Ezh2 (enhancer of zeste 2 polycomb repressive complex 2 subunit)
